Gene set: Neurosyphilis
Species: Homo sapiens
Database: Enrichr library Rare Diseases AutoRIF Gene Lists
Set type: genes associated with a disease
Resource: https://amp.pharm.mssm.edu/geneshot/

Genes (109):
CCL19, HLA-B, G6PD, ARC, PRKN, ANG, HAL, C2, IL6, ATM, MALL, IL10, GFAP, CXCL10, MSN, INHA, NAPB, BID, IL2, ACE, ITPA, CIT, IDE, NODAL, MAL,
GPI, CXCL8, STS, CXCR5, STAM, CCL2, MAK, HBA1, MIF, NUMB, PAM, PGP, C4B, AFP, RPE, ABO, POR, MLN, ITCH, ALB, OSCAR, C7, MARS1, CFP, TTPA,
ASL, RIDA, TIMM8A, APOB, TARS1, PIP, BOLL, HLA-C, MOG, IL17A, POLL, ACD, SRI, KY, DSP, NOG, HLA-A, ABR, CEACAM5, CXCL12, GLA, VIP, CD14, MBP, TPR,
TLR6, TLR2, POLE, GAA, CXCL2, REN, NKX1-1, IL4, IL17C, TLR1, SMCHD1, C5, MIP, VIT, AQP4, GAL, TNF, ERG, DUSP16, LAT, C6, BAD, PSD, CXCL13, CD4,
BCR, CXCL11, B2M, GPT, NMS, PML, C3, POMC, ECD
